# ZNF789 (zinc finger protein 789)

Organism: Homo sapiens
Source: ChEA3 tissue library, pancreas
Content: genes co-expressed with the factor in samples of this tissue

Co-expressed genes (300):
SPDYE1, MSH5, SPDYE5, SPDYE16, RP11-252A24.2, RSKR, MYO18A, SPDYE3, BMS1P1, CATSPER2, SCAND2P, AC009060.1, TRIM52, STAG3L2, RP11-419C5.2, AC005086.2, CTB-159G17.3, TMEM106A, CROCCP3, CENATAC, MPV17L, LY6G5B, STAG3L3, LA16C-431H6.6, SYT15,
AC004824.1, AC004824.2, C3orf62, RP3-449O17.1, GTF2IP20, AFG3L1P, POLR2J3, ENOSF1, ZNF587, RRN3P3, RP11-454F8.2, ZNF814, AGAP4, ZNF785, TSLIG3C, NPIPB5, BAZ2B, DNASE1, NECTIN4-AS1, GABPB2, AKAP9, HERC2P9, CCDC57, CCT6A3P, ANKS3,
ZNF233, SLC71A3P, LASP1NB, SPDYE2, PROSER3, SPDYE10, AL023875.1, AL354822.1, GTF2IP12, PCDHGA8, ARL17B, ZNF383, PHKG2, AGAP6, TRPV1, NKTR, RP11-574K11.31, CTC-281F24.3, RP11-44D5.1, ZNF169, RP11-229P13.2, ECHDC2, PHYKPL, AL691477.1, AGAP5,
ZNF7, GPR82, AL365202.1, ELMOD3, ZNF713, CLUHP3, RP11-484D2.3, RILPL1, AC131263.1, MRI1, SDHAP1, RDH13, BLOC1S6, NPIPB3, NEK8, AC007000.10, RP11-1277A3.2, SLC26A8, CCDC200, TBC1D8B, ZNF440, AC007326.1, NPIPA7, FNBP4, AC141586.5,
RP11-644F5.10, EGFL8, MIPOL1, EP400P1, LRRC37A3, PCSK7, C2orf92, CEACAM19, LRIG2, WDR73, RBM25, LRRC37A2, FCAR, AF111168.1, SZT2, NEIL1, ZC3H8, AP000347.2, RP4-800G7.2, AL354828.2, ZNF276, D2HGDH, AL353898.1, AC026248.1, PRRC2C,
TCF25, ANKMY1, CABP4, AC156455.2, AC090154.1, KLHDC4, KHDC4, MTATP6P1, SETD4, DHRS1, IL40, AC093826.1, CCDC142, SLC12A9, COX19, RNPC3, BPTF, ZBTB8A, WASH6P, GSG1, SUMO4, IZUMO2, RP11-792A8.1, FAM227A, CFLAR,
PNN, RP11-384K6.6, NPIPA1, RP11-206L10.2, SLC27A1, GOLGB1, CDK10, AC073333.1, NAIP, LINC01347, AGAP9, ATP9B, SLC2A11, ZNF665, XPNPEP3, ZNF8, NRDE2, UBE2Q2P1, SPACA6, BTBD19, ZNF500, TMEM52B, AC093838.4, ANKRD11, GGA1,
ZFC3H1, POU5F2, NEK5, CLASRP, AVIL, KCNK6, FAM156B, SH3GL1P1, NEMF, IRF3, FBXL20, HTR3B, FAM157A, NSUN5P1, ANKRD36B, YWHAQP5, DFFB, RP11-274B21.2, AHSA2P, RP11-155N3.4, NANOGP5, SPDYE21, METTL22, TLCD2, AC073657.1,
FAM229A, ZNF37BP, MDM4, PILRB, AC004953.1, SULT1A3, ZNF605, ANKDD1A, RABL2A, AMD1P4, PPP1R13B, RP11-347C12.1, RAB11FIP1P1, ADAMTSL3, MROH1, RP11-619A10.1, LUC7L, SH2D3A, AP006285.1, AP006285.2, ABCC10, DNAH1, FBXL18, RP11-616K22.1, POU5F1,
INSL3, RPSAP36, RPL32P3, ZNF70, CENPT, CLNK, PCBD2, TTLL3, BCLAF3, EMC3-AS1, SPIRE2, ZNF283, USHBP1, RBM22P2, ZNF692, PRKRIP1, MYCBPAP, CHKB, RRN3P1, CTD-2521M24.4, ZNF621, AC005077.8, ABHD1, C5AR2, HSH2D,
N4BP2L2, COG7, LHFPL5, LINC02210, ZNF875, CTD-2583A14.11, GSDMB, ZNF891, ZNF26, GLI4, ING5, MKNK1, KIFC2, POLM, ZNF321P, UPK3BL1, SLC9A4, PNKP, ATG4B, ZNF674, MROH7, RABEP2, NFATC2IP, BOD1L1, FBXL8,
AC109486.1, LCAT, NUTM2G, FCSK, ZNF552, CDK5RAP3, CARD14, RPAP2, HINFP, ZBTB48, SPDYE2B, ZNF154, SRGAP1, DMTF1, RP11-291L22.9, RP11-392E22.9, CASP16P, CYP2D6, GATD1, LLGL2, CLK2, LIME1, POLHP1, TMEM198B, TEN1-CDK3
